Organism: Homo sapiens
Source: Enrichr library DSigDB
Set type: genes related to a drug: targets, kinase assay hits, perturbation signatures and literature links
Resource: http://tanlab.ucdenver.edu/DSigDB/DSigDBv1.0/

Genes (12):
AR CCL5 CFTR CYP1A2 CYP2C19 CYP2C9 CYP2D6 CYP2S1 CYP3A4 NR1I2 NR3C1 TNF

Gene list: flunisolide CTD 00000364
